GO term: neural crest cell migration involved in autonomic nervous system development
Species: Homo sapiens
Database: Gene Ontology annotations
Description: Any neural crest cell migration that is involved in autonomic nervous system development.
Identifier: GO:1901166
Parent terms: is a neural crest cell migration; part of autonomic nervous system development
Aspect: biological process
Evidence codes: IBA biological aspect of ancestor; IDA direct assay; IEA electronic annotation; ISS sequence or structural similarity

Genes annotated directly (7):
- GDNF (glial cell derived neurotrophic factor): acts upstream of or within, IDA PMID:26571399
- PHOX2B (paired like homeobox 2B): involved in, ISS; IEA
- NRP1 (neuropilin 1): involved in, ISS; IEA
- SEMA3A (semaphorin 3A): involved in, ISS; IBA
- SEMA3F (semaphorin 3F): involved in, IBA; IEA
- NRP2 (neuropilin 2): involved in, IEA
- FN1 (fibronectin 1): acts upstream of or within, IDA PMID:26571399 | involved in, IDA PMID:26571399
